Transcription factor: ZNF639 (zinc finger protein 639)
Organism: Homo sapiens
Source: TFLink, small- and large-scale evidence (part 3 of 3)

Targets, continued:
RCC2, RCCD1, RCE1, RCHY1, RCL1, RCN3, RCOR1, RCOR3, RCSD1, RD3L, RDH10, RDH11, RDH13, RDH14, RDM1, RDX, RECQL4, RECQL5, REDIC1, REEP2, REEP3, REEP4, REEP5, REEP6, REL,
RELA, RELCH, RELL1, RELL2, RELN, RELT, REN, REPIN1, REPS1, RER1, RERE, RESF1, RESP18, REST, RETREG2, RETREG3, RETSAT, REV1, REV3L, REX1BD, REXO1, REXO2, REXO4, REXO5, RFC1,
RFC2, RFC3, RFC4, RFESD, RFFL, RFK, RFLNA, RFNG, RFT1, RFTN1, RFWD3, RFX1, RFX2, RFX3, RFX5, RFX7, RFXANK, RFXAP, RGCC, RGL1, RGL2, RGN, RGP1, RGPD8, RGR,
RGS12, RGS14, RGS19, RGS20, RGS3, RGS5, RGS9, RHAG, RHBDD1, RHBDD3, RHBDF1, RHBG, RHCE, RHEB, RHEBL1, RHOA, RHOBTB2, RHOBTB3, RHOC, RHOD, RHOF, RHOG, RHOT1, RHOT2, RHPN1,
RIC1, RIC8A, RIC8B, RICTOR, RIDA, RIF1, RILP, RILPL1, RILPL2, RIMBP3, RIMKLB, RIMOC1, RIMS3, RIN1, RIN3, RING1, RINL, RINT1, RIOK2, RIOX1, RIOX2, RIPK1, RIPK2, RIPK4, RIPOR1,
RIPOR3, RIT1, RITA1, RLF, RLIG1, RMC1, RMDN1, RMDN2, RMDN3, RMI1, RMI2, RMND1, RMND5A, RMND5B, RMP64, RNASE11, RNASEH1, RNASEH2B, RNASEH2C, RNASEK, RNASEK-C17orf49, RNASET2, RND1, RND2, RND3,
RNF10, RNF103, RNF11, RNF111, RNF113A, RNF114, RNF115, RNF121, RNF123, RNF126, RNF130, RNF138, RNF139, RNF14, RNF141, RNF144B, RNF145, RNF146, RNF149, RNF150, RNF151, RNF157, RNF166, RNF167, RNF168,
RNF170, RNF185, RNF187, RNF19A, RNF19B, RNF2, RNF207, RNF208, RNF213, RNF214, RNF215, RNF216, RNF217, RNF220, RNF225, RNF227, RNF24, RNF25, RNF32, RNF34, RNF38, RNF40, RNF41, RNF43, RNF44,
RNF5, RNF6, RNF7, RNF8, RNFT1, RNFT2, RNGTT, RNH1, RNMT, RNPC3, RNPEPL1, RNPS1, RO60, ROBO3, ROCK1, ROCK2, ROGDI, ROM1, ROMO1, ROPN1L, ROR2, RORA, RP9, RPA1, RPAIN,
RPAP1, RPAP2, RPAP3, RPF1, RPF2, RPGR, RPGRIP1L, RPH3AL, RPIA, RPL10, RPL10A, RPL11, RPL12, RPL13, RPL13A, RPL14, RPL15, RPL17, RPL17-C18orf32, RPL18, RPL18A, RPL19, RPL21, RPL22, RPL23,
RPL23A, RPL24, RPL26, RPL26L1, RPL27, RPL27A, RPL28, RPL29, RPL3, RPL31, RPL32, RPL34, RPL35, RPL35A, RPL36, RPL36A, RPL36A-HNRNPH2, RPL36AL, RPL37, RPL37A, RPL38, RPL39, RPL3L, RPL4, RPL41,
RPL5, RPL6, RPL7, RPL7A, RPL7L1, RPL8, RPLP0, RPLP1, RPLP2, RPN1, RPN2, RPP14, RPP21, RPP30, RPP38, RPP40, RPRD1A, RPRD1B, RPRD2, RPS10, RPS10-NUDT3, RPS11, RPS12, RPS13, RPS14,
RPS15, RPS16, RPS17, RPS18, RPS19, RPS19BP1, RPS2, RPS20, RPS21, RPS23, RPS24, RPS25, RPS26, RPS27, RPS27A, RPS28, RPS29, RPS3, RPS3A, RPS4X, RPS5, RPS6, RPS6KA1, RPS6KA2, RPS6KA3,
RPS6KA4, RPS6KA5, RPS6KB1, RPS6KB2, RPS6KC1, RPS6KL1, RPS7, RPS8, RPS9, RPSA, RPTOR, RPUSD1, RPUSD3, RPUSD4, RRAD, RRAGA, RRAGB, RRAGC, RRAS, RRAS2, RRBP1, RREB1, RRM1, RRM2, RRM2B,
RRN3, RRP1, RRP12, RRP15, RRP1B, RRP36, RRP7A, RRP8, RRP9, RRS1, RSAD1, RSAD2, RSBN1, RSBN1L, RSF1, RSL1D1, RSL24D1, RSPH14, RSPH3, RSPRY1, RSRC1, RSRC2, RSRP1, RSU1, RTBDN,
RTCA, RTCB, RTEL1, RTEL1-TNFRSF6B, RTF1, RTF2, RTKN, RTKN2, RTL10, RTL6, RTL8A, RTL8C, RTN2, RTN3, RTN4, RTN4IP1, RTN4R, RTN4RL1, RTTN, RUBCN, RUFY1, RUFY2, RUFY3, RUFY4, RUMY1,
RUNDC1, RUNDC3A, RUNX1, RUNX1T1, RUSC1, RUSC2, RUSF1, RUVBL1, RUVBL2, RWDD1, RWDD2A, RWDD2B, RWDD3, RXFP3, RXRA, RXRB, RXYLT1, RYBP, RYK, RYR2, S100A11, S100A14, S100A2, S100P, S100PBP,
S100Z, SAAL1, SAC3D1, SACK1A, SACK1D, SACK1G, SACK1H, SACM1L, SACS, SAE1, SAFB, SAFB2, SALL2, SAMD10, SAMD11, SAMD13, SAMD14, SAMD3, SAMD4A, SAMD4B, SAMD8, SAMD9L, SAMHD1, SAMM50, SAMSN1,
SAMTOR, SAP18, SAP30, SAP30BP, SAP30L, SAPCD2, SAR1A, SAR1B, SARAF, SARDH, SARM1, SARS1, SARS2, SART1, SART3, SASS6, SAT1, SAT2, SATB2, SAV1, SAXO1, SAXO2, SAXO4, SAXO5, SAXO6,
SAYSD1, SBDS, SBF1, SBF2, SBK1, SBNO1, SBNO2, SC5D, SCAF1, SCAF11, SCAF4, SCAF8, SCAI, SCAMP1, SCAMP2, SCAMP3, SCAMP5, SCAND3, SCAP, SCAPER, SCARA5, SCARB1, SCARB2, SCCPDH, SCD,
SCFD1, SCG3, SCGN, SCLT1, SCLY, SCMH1, SCML1, SCML2, SCN1B, SCN3B, SCN8A, SCN9A, SCNM1, SCNN1A, SCNN1G, SCO1, SCO2, SCOC, SCP2, SCRIB, SCRN2, SCRN3, SCRT1, SCUBE1, SCYL1,
SCYL2, SCYL3, SDAD1, SDC1, SDC2, SDC4, SDCBP, SDCBP2, SDCCAG8, SDE2, SDF2, SDF4, SDHA, SDHAF2, SDHAF3, SDHAF4, SDHB, SDHC, SDHD, SDK1, SDR39U1, SEC11A, SEC13, SEC14L1, SEC14L2,
SEC14L5, SEC16A, SEC22B, SEC22C, SEC23A, SEC23IP, SEC24A, SEC24B, SEC24C, SEC24D, SEC31A, SEC61A1, SEC61A2, SEC61B, SEC61G, SEC62, SEC63, SECISBP2, SECISBP2L, SEH1L, SEL1L, SEL1L3, SELENOF, SELENOH, SELENOI,
SELENOK, SELENOM, SELENOO, SELENOP, SELENOS, SELENOT, SELENOW, SELPLG, SEMA3G, SEMA4A, SEMA4B, SEMA4C, SEMA6A, SEMA6B, SEMA6C, SEMA6D, SEMA7A, SENP1, SENP2, SENP3, SENP3-EIF4A1, SENP5, SENP6, SENP7, SENP8,
SEPHS1, SEPSECS, SEPTIN1, SEPTIN11, SEPTIN12, SEPTIN2, SEPTIN5, SEPTIN7, SEPTIN8, SEPTIN9, SERAC1, SERBP1, SERF2, SERGEF, SERHL2, SERINC1, SERINC5, SERP1, SERPINA6, SERPINB1, SERPINB6, SERPINB9, SERPINE1, SERPINH1, SERPINI1,
SERTAD1, SERTAD2, SERTAD3, SESN1, SESN2, SESTD1, SET, SETBP1, SETD1A, SETD1B, SETD2, SETD3, SETD4, SETD5, SETD7, SETDB1, SETDB2, SETX, SEZ6, SEZ6L2, SF1, SF3A1, SF3A2, SF3A3, SF3B1,
SF3B2, SF3B3, SF3B4, SF3B5, SF3B6, SFI1, SFMBT1, SFPQ, SFR1, SFRP4, SFRP5, SFSWAP, SFT2D1, SFT2D2, SFTA2, SFXN1, SFXN2, SFXN5, SGF29, SGK1, SGK3, SGMS1, SGO1, SGO2, SGPL1,
SGSM1, SGSM2, SGSM3, SGTA, SH2B1, SH2B3, SH2D5, SH2D6, SH2D7, SH3BGR, SH3BGRL3, SH3BP1, SH3BP2, SH3BP5, SH3BP5L, SH3D19, SH3GL1, SH3PXD2B, SH3TC1, SH3YL1, SHARPIN, SHBG, SHC1, SHC2, SHC4,
SHCBP1, SHF, SHFL, SHISA5, SHLD1, SHLD2, SHLD3, SHMT1, SHMT2, SHOC2, SHOX2, SHPK, SHPRH, SHQ1, SHROOM1, SIAE, SIAH1, SIAH2, SIDT2, SIGIRR, SIGLEC6, SIGLECL1, SIK2, SIK3, SIKE1,
SIL1, SIN3A, SIN3B, SINHCAF, SIPA1, SIPA1L1, SIPA1L3, SIRAL1, SIRAL2, SIRPA, SIRT1, SIRT3, SIRT4, SIRT5, SIRT6, SIRT7, SIX1, SIX4, SIX5, SKA1, SKA2, SKA3, SKAP2, SKI, SKIC2,
SKIC3, SKIC8, SKIDA1, SKIL, SKP1, SKP2, SLAIN2, SLBP, SLC10A7, SLC11A2, SLC12A1, SLC12A2, SLC12A4, SLC12A6, SLC12A7, SLC14A1, SLC15A4, SLC16A1, SLC16A10, SLC16A13, SLC16A3, SLC16A5, SLC16A6, SLC16A9, SLC17A5,
SLC17A7, SLC19A2, SLC1A3, SLC1A4, SLC1A5, SLC1A6, SLC20A1, SLC20A2, SLC22A15, SLC22A23, SLC22A31, SLC22A4, SLC22A5, SLC23A2, SLC24A1, SLC25A1, SLC25A10, SLC25A11, SLC25A12, SLC25A15, SLC25A16, SLC25A19, SLC25A21, SLC25A23, SLC25A25,
SLC25A26, SLC25A28, SLC25A29, SLC25A3, SLC25A30, SLC25A32, SLC25A33, SLC25A35, SLC25A36, SLC25A37, SLC25A39, SLC25A4, SLC25A40, SLC25A42, SLC25A43, SLC25A45, SLC25A46, SLC25A5, SLC25A51, SLC25A52, SLC25A53, SLC25A6, SLC26A1, SLC26A2, SLC26A5,
SLC26A6, SLC27A1, SLC27A2, SLC27A4, SLC27A5, SLC29A1, SLC29A2, SLC2A11, SLC2A3, SLC2A4RG, SLC2A5, SLC2A6, SLC2A8, SLC2A9, SLC30A1, SLC30A10, SLC30A5, SLC30A6, SLC30A7, SLC31A1, SLC33A1, SLC33A2, SLC34A1, SLC34A2, SLC34A3,
SLC35A1, SLC35A3, SLC35A4, SLC35A5, SLC35B1, SLC35B2, SLC35B3, SLC35B4, SLC35D1, SLC35D4, SLC35E1, SLC35E2A, SLC35E2B, SLC35E3, SLC35E4, SLC35F2, SLC35F3, SLC35F5, SLC35F6, SLC35G1, SLC35G2, SLC35G6, SLC36A1, SLC36A4, SLC37A3,
SLC38A1, SLC38A10, SLC38A12, SLC38A2, SLC38A5, SLC38A6, SLC38A7, SLC38A9, SLC39A1, SLC39A10, SLC39A13, SLC39A14, SLC39A3, SLC39A6, SLC39A7, SLC39A8, SLC39A9, SLC3A1, SLC3A2, SLC40A1, SLC41A1, SLC41A2, SLC41A3, SLC43A1, SLC43A2,
SLC43A3, SLC44A1, SLC45A4, SLC46A3, SLC48A1, SLC49A4, SLC4A11, SLC4A1AP, SLC4A2, SLC4A5, SLC4A8, SLC50A1, SLC52A2, SLC5A3, SLC5A6, SLC60A2, SLC61A1, SLC66A1, SLC66A2, SLC66A3, SLC67A2, SLC68A1, SLC6A12, SLC6A19, SLC6A6,
SLC6A8, SLC6A9, SLC71A1, SLC71A2, SLC71A3P, SLC75A1, SLC7A11, SLC7A5, SLC7A6, SLC7A6OS, SLC7A7, SLC7A8, SLC8A2, SLC8B1, SLC9A1, SLC9A2, SLC9A5, SLC9A6, SLC9A8, SLC9B1, SLC9D1, SLCO1A2, SLCO2B1, SLCO3A1, SLCO4C1,
SLCO5A1, SLF2, SLFN11, SLFN13, SLFN5, SLIRP, SLK, SLMAP, SLTM, SLU7, SLX4, SLX4IP, SLX9, SMAD1, SMAD2, SMAD3, SMAD4, SMAD5, SMAD7, SMAGP, SMAP1, SMAP2, SMARCA4, SMARCA5, SMARCAD1,
SMARCB1, SMARCC1, SMARCC2, SMARCD1, SMARCD2, SMARCD3, SMARCE1, SMC3, SMC4, SMC5, SMC6, SMCHD1, SMCO4, SMCR8, SMDT1, SMG1, SMG5, SMG6, SMG7, SMG8, SMG9, SMIM12, SMIM13, SMIM14, SMIM15,
SMIM19, SMIM20, SMIM24, SMIM26, SMIM29, SMIM30, SMIM7, SMIM8, SMKR1, SMNDC1, SMOX, SMPD1, SMPD2, SMPD3, SMPD4, SMS, SMTN, SMU1, SMUG1, SMURF1, SMURF2, SMYD2, SMYD3, SMYD4, SMYD5,
SNAI1, SNAI2, SNAP23, SNAP29, SNAP47, SNAPC1, SNAPC2, SNAPC3, SNAPC4, SNAPC5, SNAPIN, SND1, SNED1, SNF8, SNIP1, SNN, SNRK, SNRNP200, SNRNP25, SNRNP27, SNRNP35, SNRNP48, SNRNP70, SNRPA, SNRPA1,
SNRPB, SNRPB2, SNRPC, SNRPD1, SNRPD2, SNRPD3, SNRPE, SNRPF, SNRPG, SNRPN, SNTA1, SNTB2, SNTG1, SNU13, SNUPN, SNURF, SNW1, SNX1, SNX10, SNX11, SNX12, SNX13, SNX14, SNX16, SNX17,
SNX18, SNX19, SNX2, SNX24, SNX25, SNX27, SNX29, SNX3, SNX30, SNX33, SNX4, SNX5, SNX6, SNX7, SNX8, SNX9, SOCS1, SOCS2, SOCS3, SOCS4, SOCS5, SOCS7, SOD1, SOD2, SOHLH2,
SON, SORBS1, SORBS3, SORCS2, SORT1, SOS1, SOS2, SOX12, SOX13, SOX18, SOX6, SOX7, SOX8, SP1, SP100, SP2, SP3, SP5, SP7, SP9, SPA17, SPACA5, SPACA6, SPACA9, SPAG16,
SPAG4, SPAG5, SPAG8, SPAG9, SPART, SPAST, SPATA1, SPATA12, SPATA2, SPATA20, SPATA24, SPATA2L, SPATA33, SPATA4, SPATS2, SPATS2L, SPC24, SPC25, SPCS1, SPCS3, SPDL1, SPDYC, SPECC1, SPECC1L, SPEG,
SPEN, SPESP1, SPG11, SPG21, SPG7, SPHK1, SPHK2, SPI1, SPICE1, SPIDR, SPIN1, SPIN2B, SPIN3, SPIN4, SPINK4, SPINT1, SPINT2, SPIRE1, SPIRE2, SPMAP2L, SPMIP3, SPMIP8, SPNS1, SPO11, SPOCD1,
SPOCK1, SPOP, SPOPL, SPOUT1, SPPL2A, SPPL2B, SPPL3, SPRED1, SPRED2, SPRING, SPRTN, SPRY2, SPRY3, SPRY4, SPRYD3, SPRYD4, SPRYD7, SPSB2, SPSB3, SPTA1, SPTAN1, SPTB, SPTBN4, SPTLC1, SPTLC2,
SPTSSA, SPTY2D1, SQSTM1, SRA1, SRARP, SRBD1, SRC, SRCAP, SRCIN1, SRD5A1, SRD5A3, SREBF2, SREK1, SREK1IP1, SRF, SRFBP1, SRGAP1, SRGAP2, SRGAP3, SRGN, SRM, SRP19, SRP54, SRP68, SRP9,
SRPK1, SRPK2, SRPRA, SRPRB, SRR, SRRD, SRRM1, SRRM2, SRRM3, SRRM5, SRRT, SRSF1, SRSF10, SRSF11, SRSF2, SRSF3, SRSF4, SRSF5, SRSF7, SRSF9, SRXN1, SS18, SS18L1, SS18L2, SSB,
SSBP1, SSBP2, SSBP3, SSBP4, SSC4D, SSC5D, SSH1, SSH2, SSH3, SSMEM1, SSNA1, SSR1, SSR4, SSRP1, SSTR5, SSU72, SSX1, SSX2IP, SSX5, ST13, ST20, ST3GAL1, ST3GAL2, ST3GAL3, ST3GAL4,
ST6GAL1, ST6GALNAC2, ST6GALNAC6, ST7, ST7L, STAC2, STAG1, STAG2, STAG3, STAM2, STAP2, STARD10, STARD3, STARD3NL, STARD6, STARD7, STARD9, STAT1, STAT2, STAT3, STAT5A, STAT5B, STAT6, STAU1, STAU2,
STC2, STEAP1, STEAP1B, STEAP2, STEAP3, STEEP1, STIL, STIM1, STIM2, STIP1, STK11, STK11IP, STK16, STK17A, STK17B, STK24, STK25, STK26, STK3, STK32C, STK35, STK36, STK38, STK38L, STK4,
STK40, STKLD1, STMN1, STMN3, STMP1, STN1, STOM, STOML1, STOML2, STON2, STOX1, STPG2, STRADA, STRADB, STRAP, STRBP, STRIP1, STRIP2, STRN, STRN3, STRN4, STT3A, STT3B, STUB1, STUM,
STX10, STX12, STX16, STX16-NPEPL1, STX17, STX18, STX1A, STX3, STX4, STX5, STX7, STX8, STXBP2, STXBP3, STXBP5, STXBP5L, STXBP6, STYK1, STYXL1, SUB1, SUCLA2, SUCLG1, SUCLG2, SUCNR1, SUCO,
SUDS3, SUFU, SUGCT, SUGP2, SUGT1, SULF2, SULT1A2, SULT2B1, SULT6B1, SUMF1, SUMF2, SUMO1, SUMO2, SUMO3, SUN1, SUN2, SUPT16H, SUPT20H, SUPT3H, SUPT4H1, SUPT5H, SUPT6H, SUPT7L, SUPV3L1, SURF1,
SURF2, SURF4, SURF6, SUSD1, SUSD4, SUV39H1, SUV39H2, SUZ12, SVBP, SVIL, SVIP, SVOP, SWI5, SWT1, SYAP1, SYBU, SYCE2, SYCE3, SYCN, SYCP2, SYDE2, SYF2, SYMPK, SYN1, SYNCRIP,
SYNDIG1L, SYNE3, SYNE4, SYNGAP1, SYNGR2, SYNGR3, SYNGR4, SYNJ1, SYNJ2, SYNM, SYNPO, SYNPO2, SYNRG, SYP, SYPL1, SYS1, SYS1-DBNDD2, SYT14, SYT17, SYT2, SYT3, SYT5, SYT7, SYT8, SYTL2,
SYVN1, SZRD1, SZT2, TAB1, TAB2, TAB3, TACC1, TACC3, TACO1, TADA1, TADA3, TAF10, TAF11, TAF12, TAF13, TAF15, TAF1B, TAF1C, TAF1D, TAF2, TAF3, TAF4, TAF4B, TAF5, TAF5L,
TAF6, TAF6L, TAF7, TAF8, TAF9, TAF9B, TAFA2, TAFAZZIN, TAGLN2, TAL1, TALDO1, TAMM41, TANC1, TANGO2, TANGO6, TANK, TAOK1, TAOK2, TAOK3, TAP1, TAP2, TAPBPL, TAPT1, TARBP1, TARBP2,
TARDBP, TARS1, TARS2, TARS3, TAS1R1, TAS2R14, TASOR, TASOR2, TASP1, TATDN1, TATDN2, TATDN3, TAX1BP1, TAX1BP3, TBC1D1, TBC1D10B, TBC1D12, TBC1D13, TBC1D14, TBC1D15, TBC1D16, TBC1D17, TBC1D19, TBC1D2, TBC1D20,
TBC1D22A, TBC1D23, TBC1D24, TBC1D25, TBC1D2B, TBC1D32, TBC1D4, TBC1D5, TBC1D7, TBC1D8, TBC1D8B, TBC1D9, TBC1D9B, TBCA, TBCB, TBCC, TBCCD1, TBCD, TBCE, TBCEL, TBCK, TBK1, TBL1X, TBL1XR1, TBL2,
TBL3, TBP, TBPL1, TBR1, TBX1, TBX10, TBX18, TBX3, TBX6, TC2N, TCAF1, TCAIM, TCAP, TCEA1, TCEA2, TCEAL1, TCEANC2, TCERG1, TCF12, TCF19, TCF20, TCF25, TCF3, TCF4, TCF7L1,
TCFL5, TCHP, TCIM, TCIRG1, TCN2, TCP1, TCP11L1, TCP11L2, TCTA, TCTN3, TDG, TDH, TDP1, TDP2, TDRD15, TDRD3, TDRD5, TDRD7, TDRKH, TDRP, TEAD1, TEAD2, TEAD3, TEAD4, TECPR1,
TECPR2, TECR, TEDC1, TEDC2, TEF, TEFM, TEKT4, TELO2, TEN1, TENM4, TENT2, TENT4A, TENT4B, TENT5B, TENT5C, TEP1, TEPSIN, TERF2, TERF2IP, TERT, TES, TESC, TESK1, TESMIN, TET1,
TET2, TET3, TEX10, TEX14, TEX19, TEX2, TEX22, TEX261, TEX30, TEX38, TEX9, TF, TFAM, TFAP2A, TFAP4, TFB1M, TFB2M, TFCP2, TFDP1, TFDP2, TFE3, TFEB, TFG, TFIP11, TFPT,
TFR2, TFRC, TGDS, TGFA, TGFB1, TGFB2, TGFB3, TGFBR1, TGFBR3, TGFBRAP1, TGIF1, TGIF2, TGOLN2, TGS1, THADA, THAP1, THAP10, THAP11, THAP12, THAP3, THAP4, THAP5, THAP6, THAP7, THAP8,
THAP9, THBS1, THBS3, THBS4, THEM4, THEM6, THG1L, THNSL1, THOC1, THOC3, THOC5, THOC6, THOC7, THOP1, THRA, THRAP3, THRB, THTPA, THUMPD1, THUMPD2, THUMPD3, THYN1, TIA1, TIAL1, TIAM1,
TICAM1, TICAM2, TICRR, TIFA, TIGAR, TIGD1, TIGD2, TIGD4, TIGD5, TIGD6, TIGD7, TIMCC, TIMELESS, TIMM10, TIMM10B, TIMM13, TIMM17A, TIMM21, TIMM22, TIMM23, TIMM23B, TIMM29, TIMM44, TIMM50, TIMM8A,
TIMM8B, TIMM9, TIMMDC1, TIMP1, TINF2, TIPARP, TIPE1, TIPIN, TIPRL, TJAP1, TJP1, TJP3, TK1, TK2, TKFC, TKT, TLCD1, TLCD2, TLCD3A, TLCD3B, TLCD5, TLE2, TLE3, TLE5, TLE6,
TLK1, TLK2, TLL2, TLN1, TLN2, TLR1, TLR6, TM2D1, TM2D2, TM2D3, TM4SF19, TM4SF4, TM7SF2, TM7SF3, TM9SF1, TM9SF2, TM9SF3, TM9SF4, TMA16, TMA7, TMBIM1, TMBIM4, TMBIM6, TMC4, TMC6,
TMC7, TMC8, TMCC1, TMCC2, TMCC3, TMCO1, TMCO4, TMCO6, TMED1, TMED10, TMED2, TMED3, TMED4, TMED5, TMED7, TMED9, TMEM101, TMEM102, TMEM106B, TMEM106C, TMEM107, TMEM11, TMEM115, TMEM116, TMEM117,
TMEM120A, TMEM120B, TMEM121, TMEM121B, TMEM123, TMEM126A, TMEM127, TMEM128, TMEM129, TMEM130, TMEM131, TMEM131L, TMEM134, TMEM135, TMEM138, TMEM140, TMEM141, TMEM143, TMEM144, TMEM145, TMEM147, TMEM14A, TMEM14B, TMEM14C, TMEM150A,
TMEM150B, TMEM161B, TMEM164, TMEM167B, TMEM168, TMEM169, TMEM170A, TMEM170B, TMEM175, TMEM177, TMEM179, TMEM179B, TMEM18, TMEM181, TMEM182, TMEM183A, TMEM184B, TMEM184C, TMEM185A, TMEM185B, TMEM186, TMEM187, TMEM190, TMEM191C, TMEM198,
TMEM200A, TMEM200B, TMEM200C, TMEM203, TMEM205, TMEM208, TMEM209, TMEM212, TMEM216, TMEM219, TMEM222, TMEM230, TMEM232, TMEM233, TMEM237, TMEM242, TMEM245, TMEM247, TMEM248, TMEM25, TMEM250, TMEM254, TMEM255A, TMEM258, TMEM259,
TMEM260, TMEM263, TMEM267, TMEM268, TMEM37, TMEM38A, TMEM39A, TMEM39B, TMEM41A, TMEM41B, TMEM43, TMEM44, TMEM45A, TMEM45B, TMEM50A, TMEM50B, TMEM51, TMEM52, TMEM53, TMEM54, TMEM59, TMEM60, TMEM62, TMEM63A, TMEM63B,
TMEM64, TMEM65, TMEM67, TMEM68, TMEM69, TMEM70, TMEM72, TMEM74B, TMEM79, TMEM80, TMEM87A, TMEM87B, TMEM8B, TMEM9, TMEM91, TMEM94, TMEM9B, TMF1, TMOD2, TMOD3, TMPO, TMPPE, TMPRSS4, TMPRSS9, TMSB10,
TMSB4X, TMT1B, TMTC3, TMTC4, TMUB1, TMUB2, TMX1, TMX2, TMX3, TNFAIP1, TNFAIP2, TNFAIP3, TNFRSF12A, TNFRSF13C, TNFRSF1B, TNFRSF21, TNFRSF8, TNFSF4, TNFSF9, TNIP1, TNIP2, TNK1, TNK2, TNKS2, TNNI3K,
TNNT1, TNNT3, TNPO1, TNPO2, TNPO3, TNRC18, TNRC6A, TNRC6C, TNS1, TNS2, TNS3, TOB1, TOB2, TOE1, TOGARAM1, TOLLIP, TOM1, TOM1L2, TOMM20, TOMM20L, TOMM22, TOMM34, TOMM40, TOMM40L, TOMM6,
TOMM7, TONSL, TOP1, TOP1MT, TOP2A, TOP2B, TOP3A, TOP3B, TOP6BL, TOPBP1, TOPORS, TOR1A, TOR1AIP1, TOR1AIP2, TOR1B, TOR2A, TOR3A, TOR4A, TOX4, TP53, TP53BP1, TP53BP2, TP53I13, TP53I3, TP53INP2,
TP53TG5, TP73, TPBG, TPCN1, TPCN2, TPD52, TPD52L1, TPD52L2, TPGS1, TPGS2, TPH2, TPI1, TPK1, TPM1, TPM3, TPM4, TPMT, TPP2, TPPP, TPPP3, TPR, TPRA1, TPRKB, TPRN, TPT1,
TPX2, TRA2A, TRA2B, TRABD, TRABD2A, TRABD2B, TRADD, TRAF1, TRAF2, TRAF4, TRAF5, TRAF6, TRAF7, TRAIP, TRAJ22, TRAJ23, TRAJ24, TRAJ7, TRAK2, TRAM1, TRAM1L1, TRAM2, TRAP1, TRAPPC1, TRAPPC10,
TRAPPC12, TRAPPC13, TRAPPC14, TRAPPC2, TRAPPC2B, TRAPPC2L, TRAPPC3, TRAPPC4, TRAPPC5, TRAPPC6A, TRAPPC6B, TRAPPC8, TRAPPC9, TRDMT1, TREML2, TREML4, TREX1, TREX2, TRIAP1, TRIB1, TRIB2, TRIB3, TRIM11, TRIM13, TRIM15,
TRIM16, TRIM23, TRIM24, TRIM25, TRIM27, TRIM28, TRIM29, TRIM3, TRIM32, TRIM33, TRIM35, TRIM36, TRIM37, TRIM39, TRIM4, TRIM41, TRIM44, TRIM45, TRIM46, TRIM50, TRIM52, TRIM58, TRIM59, TRIM6, TRIM6-TRIM34,
TRIM61, TRIM65, TRIM67, TRIM68, TRIM69, TRIM7, TRIM8, TRIO, TRIP10, TRIP11, TRIP12, TRIP13, TRIP4, TRIP6, TRIR, TRIT1, TRMO, TRMT1, TRMT10A, TRMT10C, TRMT11, TRMT112, TRMT13, TRMT1L, TRMT2A,
TRMT5, TRMT6, TRMT61A, TRMT61B, TRMU, TRNAU1AP, TRNP1, TRNT1, TRO, TRPC4AP, TRPC7, TRPM4, TRPM7, TRPT1, TRPV2, TRUB1, TRUB2, TSACC, TSC1, TSC2, TSC22D1, TSC22D2, TSC22D3, TSC22D4, TSEN15,
TSEN2, TSEN34, TSEN54, TSFM, TSG101, TSGA10, TSHR, TSHZ1, TSHZ2, TSKU, TSLIG1, TSLIG2, TSLIG3A, TSLIG3B, TSLIG3C, TSLP, TSN, TSNARE1, TSNAX, TSNAX-DISC1, TSNAXIP1, TSPAN10, TSPAN12, TSPAN14, TSPAN17,
TSPAN18, TSPAN31, TSPAN4, TSPAN7, TSPAN9, TSPOAP1, TSR1, TSR2, TSR3, TSSC4, TSSK3, TSSK6, TSTD2, TTBK1, TTBK2, TTC1, TTC13, TTC14, TTC16, TTC17, TTC19, TTC21A, TTC21B, TTC22, TTC23,
TTC23L, TTC28, TTC3, TTC31, TTC32, TTC33, TTC38, TTC39A, TTC39C, TTC4, TTC6, TTC7A, TTC7B, TTC8, TTC9B, TTC9C, TTF2, TTI1, TTI2, TTK, TTL, TTLL1, TTLL12, TTLL13, TTLL4,
TTLL5, TTLL6, TTLL7, TTLL9, TTPAL, TTYH1, TUBA1A, TUBA1B, TUBA1C, TUBA4A, TUBB, TUBB2A, TUBB3, TUBB4B, TUBD1, TUBE1, TUBG1, TUBGCP2, TUBGCP3, TUBGCP4, TUBGCP5, TUBGCP6, TUFM, TUFT1, TULP2,
TULP3, TULP4, TUSC3, TUT1, TUT4, TUT7, TVP23A, TVP23B, TVP23C, TWF1, TWNK, TWSG1, TXLNA, TXN, TXN2, TXNDC11, TXNDC12, TXNDC15, TXNDC17, TXNDC2, TXNDC5, TXNDC9, TXNIP, TXNL1, TXNL4A,
TXNRD1, TXNRD2, TXNRD3, TYK2, TYMP, TYMS, TYRO3, TYROBP, TYSND1, TYW1, TYW1B, TYW2, TYW3, TYW5, TZMP1, U2AF1L4, U2AF2, U2SURP, UAP1, UAP1L1, UBA1, UBA2, UBA3, UBA5, UBA52,
UBA6, UBA7, UBAC1, UBAC2, UBALD1, UBALD2, UBAP1, UBAP2, UBAP2L, UBASH3B, UBB, UBC, UBE2B, UBE2D1, UBE2D2, UBE2D3, UBE2D4, UBE2E2, UBE2E3, UBE2F, UBE2F-SCLY, UBE2G1, UBE2G2, UBE2H, UBE2I,
UBE2J1, UBE2J2, UBE2K, UBE2L3, UBE2M, UBE2N, UBE2O, UBE2Q1, UBE2Q2, UBE2Q2P16, UBE2QL1, UBE2R2, UBE2S, UBE2T, UBE2V1, UBE2V2, UBE2Z, UBE3A, UBE3B, UBE3C, UBE3D, UBE4A, UBE4B, UBFD1, UBIAD1,
UBL3, UBL4A, UBL5, UBL7, UBLCP1, UBN1, UBN2, UBOX5, UBP1, UBQLN1, UBQLN2, UBQLN4, UBR2, UBR3, UBR4, UBR5, UBR7, UBTD1, UBTD2, UBTF, UBXN1, UBXN2A, UBXN2B, UBXN4, UBXN6,
UBXN7, UBXN8, UCHL3, UCHL5, UCK1, UCKL1, UCP2, UEVLD, UFC1, UFD1, UFL1, UFSP1, UGCG, UGDH, UGGT1, UGGT2, UGP2, UGT2A3, UHMK1, UHRF1, UHRF2, UIMC1, ULBP1, ULK1, ULK3,
ULK4, UMPS, UNC119B, UNC13A, UNC13D, UNC45A, UNC50, UNC5B, UNC80, UNC93A, UNC93B1, UNG, UNK, UNKL, UPF1, UPF2, UPF3A, UPF3B, UPK3BL1, UPP1, UPP2, UQCC1, UQCC2, UQCC3, UQCC4,
UQCC5, UQCC6, UQCR10, UQCR11, UQCRB, UQCRC1, UQCRC2, UQCRH, UQCRQ, URB2, URGCP, URGCP-MRPS24, URI1, URM1, UROD, UROS, USB1, USE1, USF1, USF2, USH1G, USO1, USP1, USP10, USP11,
USP12, USP13, USP14, USP15, USP16, USP19, USP20, USP21, USP22, USP24, USP25, USP27X, USP28, USP3, USP30, USP31, USP32, USP33, USP34, USP36, USP37, USP38, USP39, USP4, USP40,
USP42, USP44, USP45, USP47, USP48, USP5, USP51, USP53, USP54, USP6NL, USP7, USP8, USP9X, USPL1, UTP11, UTP14A, UTP15, UTP18, UTP20, UTP23, UTP25, UTP3, UTP4, UTP6, UTRN,
UTS2B, UVRAG, UVSSA, UXS1, UXT, VAC14, VAMP1, VAMP2, VAMP3, VAMP4, VAMP7, VAMP8, VANGL1, VANGL2, VAPA, VAPB, VARS1, VARS2, VASH1, VASP, VAT1, VAV3, VCF1, VCF2, VCL,
VCPIP1, VCPKMT, VDAC2, VDAC3, VDR, VEGFA, VEGFB, VEZF1, VEZT, VGF, VGLL4, VHL, VILL, VIM, VIPR1, VIRMA, VKORC1L1, VMA12, VMA21, VMA22, VMAC, VMP1, VN1R2, VOPP1, VPS11,
VPS13A, VPS13B, VPS13C, VPS13D, VPS18, VPS25, VPS26A, VPS26B, VPS26C, VPS28, VPS29, VPS33A, VPS33B, VPS35, VPS35L, VPS36, VPS37A, VPS37B, VPS37C, VPS37D, VPS41, VPS45, VPS4A, VPS4B, VPS50,
VPS51, VPS52, VPS53, VPS54, VPS72, VPS8, VPS9D1, VRK1, VRK2, VRK3, VRTN, VSIG10, VSIG10L, VSIR, VSNL1, VSTM2L, VTA1, VTI1A, VTI1B, VTN, VWA7, VWA8, VWC2L, WAC, WAPL,
WARS1, WARS2, WAS, WASF1, WASF2, WASHC2A, WASHC2C, WASHC3, WASHC4, WASHC5, WASL, WBP1, WBP1L, WBP2, WDFY1, WDFY2, WDFY3, WDHD1, WDPCP, WDR1, WDR11, WDR12, WDR13, WDR18, WDR19,
WDR20, WDR24, WDR25, WDR26, WDR27, WDR31, WDR33, WDR35, WDR36, WDR37, WDR38, WDR4, WDR41, WDR43, WDR44, WDR45, WDR45B, WDR46, WDR47, WDR48, WDR5, WDR53, WDR55, WDR59, WDR5B,
WDR62, WDR7, WDR70, WDR73, WDR74, WDR75, WDR76, WDR81, WDR82, WDR83, WDR83OS, WDR87, WDR89, WDR90, WDSUB1, WDTC1, WEE1, WFDC3, WHR1, WHRN, WIPF2, WIPF3, WIPI1, WIPI2, WIZ,
WNK1, WNK4, WNT3, WNT5A, WNT7A, WNT8A, WNT9B, WRAP53, WRAP73, WRN, WRNIP1, WSB1, WSB2, WSCD2, WTAP, WTIP, WWC2, WWC3, WWOX, WWP1, WWP2, WWTR1, XAB2, XAGE5, XBP1,
XIAP, XKR6, XKR8, XKR9, XPA, XPC, XPNPEP3, XPO1, XPO4, XPO5, XPO6, XPO7, XPOT, XRCC1, XRCC2, XRCC3, XRCC5, XRCC6, XRN1, XRN2, XTBD1, XXYLT1, XYLB, XYLT2, YAE1,
YAF2, YAP1, YARS1, YARS2, YBEY, YBX1, YBX3, YDJC, YEATS2, YEATS4, YES1, YIF1A, YIF1B, YIPF2, YIPF3, YIPF5, YIPF6, YIPF7, YJU2, YJU2B, YKT6, YLPM1, YME1L1, YOD1, YPEL1,
YPEL2, YPEL3, YPEL4, YPEL5, YRDC, YTHDC1, YTHDC2, YTHDF1, YTHDF2, YTHDF3, YWHAB, YWHAE, YWHAG, YWHAH, YWHAQ, YWHAZ, YY1, YY1AP1, ZAR1L, ZBBX, ZBED1, ZBED11, ZBED4, ZBED5, ZBED6,
ZBED8, ZBED8L, ZBTB1, ZBTB10, ZBTB11, ZBTB12, ZBTB14, ZBTB17, ZBTB18, ZBTB2, ZBTB20, ZBTB21, ZBTB22, ZBTB24, ZBTB25, ZBTB26, ZBTB3, ZBTB32, ZBTB33, ZBTB34, ZBTB35, ZBTB37, ZBTB38, ZBTB39, ZBTB4,
ZBTB40, ZBTB41, ZBTB42, ZBTB43, ZBTB44, ZBTB45, ZBTB46, ZBTB48, ZBTB49, ZBTB7A, ZBTB7B, ZBTB8A, ZBTB9, ZC2HC1A, ZC2HC1C, ZC3H10, ZC3H11A, ZC3H12A, ZC3H12C, ZC3H13, ZC3H14, ZC3H15, ZC3H18, ZC3H3, ZC3H4,
ZC3H6, ZC3H7A, ZC3H7B, ZC3H8, ZC3HAV1, ZC3HC1, ZC4H2, ZCCHC10, ZCCHC14, ZCCHC2, ZCCHC24, ZCCHC4, ZCCHC7, ZCCHC9, ZCRB1, ZCWPW1, ZCWPW2, ZDHHC1, ZDHHC12, ZDHHC13, ZDHHC14, ZDHHC16, ZDHHC17, ZDHHC18, ZDHHC2,
ZDHHC20, ZDHHC21, ZDHHC24, ZDHHC3, ZDHHC4, ZDHHC5, ZDHHC6, ZDHHC7, ZDHHC8, ZDHHC9, ZEB1, ZEB2, ZER1, ZFAND1, ZFAND2A, ZFAND2B, ZFAND3, ZFAND5, ZFAND6, ZFAT, ZFHX2, ZFP1, ZFP14, ZFP2, ZFP30,
ZFP36, ZFP36L2, ZFP37, ZFP62, ZFP64, ZFP69B, ZFP82, ZFP90, ZFP91, ZFP91-CNTF, ZFPL1, ZFPM1, ZFPM2, ZFR, ZFR2, ZFTRAF1, ZFX, ZFY, ZFYVE1, ZFYVE16, ZFYVE19, ZFYVE21, ZFYVE26, ZFYVE27, ZFYVE28,
ZFYVE9, ZGLP1, ZGPAT, ZGRF1, ZHX1, ZHX1-C8orf76, ZHX3, ZIC2, ZKSCAN1, ZKSCAN2, ZKSCAN4, ZKSCAN5, ZKSCAN8, ZMAT1, ZMAT2, ZMAT3, ZMAT5, ZMIZ1, ZMIZ2, ZMPSTE24, ZMYM1, ZMYM2, ZMYM3, ZMYM4, ZMYM5,
ZMYM6, ZMYND10, ZMYND12, ZMYND19, ZMYND8, ZNF10, ZNF101, ZNF106, ZNF117, ZNF12, ZNF133, ZNF134, ZNF14, ZNF140, ZNF143, ZNF146, ZNF148, ZNF16, ZNF165, ZNF169, ZNF17, ZNF174, ZNF175, ZNF177, ZNF18,
ZNF180, ZNF181, ZNF182, ZNF184, ZNF185, ZNF189, ZNF19, ZNF195, ZNF197, ZNF2, ZNF200, ZNF202, ZNF205, ZNF211, ZNF212, ZNF213, ZNF214, ZNF215, ZNF217, ZNF219, ZNF221, ZNF223, ZNF224, ZNF225, ZNF226,
ZNF227, ZNF229, ZNF23, ZNF232, ZNF235, ZNF236, ZNF239, ZNF24, ZNF248, ZNF25, ZNF250, ZNF251, ZNF254, ZNF256, ZNF26, ZNF260, ZNF263, ZNF266, ZNF268, ZNF274, ZNF276, ZNF277, ZNF28, ZNF280B, ZNF280C,
ZNF280D, ZNF281, ZNF282, ZNF284, ZNF285, ZNF286A, ZNF286B, ZNF287, ZNF292, ZNF296, ZNF3, ZNF30, ZNF300, ZNF302, ZNF304, ZNF316, ZNF317, ZNF318, ZNF319, ZNF32, ZNF320, ZNF321P, ZNF322, ZNF324, ZNF324B,
ZNF326, ZNF329, ZNF331, ZNF333, ZNF334, ZNF335, ZNF337, ZNF33A, ZNF34, ZNF341, ZNF345, ZNF346, ZNF347, ZNF350, ZNF354A, ZNF354B, ZNF366, ZNF367, ZNF382, ZNF383, ZNF384, ZNF391, ZNF394, ZNF395, ZNF396,
ZNF397, ZNF398, ZNF407, ZNF408, ZNF41, ZNF410, ZNF414, ZNF416, ZNF417, ZNF419, ZNF420, ZNF423, ZNF425, ZNF426, ZNF428, ZNF432, ZNF433, ZNF436, ZNF438, ZNF44, ZNF443, ZNF444, ZNF445, ZNF449, ZNF45,
ZNF451, ZNF461, ZNF467, ZNF468, ZNF473, ZNF48, ZNF483, ZNF484, ZNF487, ZNF488, ZNF490, ZNF496, ZNF497, ZNF500, ZNF501, ZNF502, ZNF507, ZNF510, ZNF511, ZNF511-PRAP1, ZNF512, ZNF513, ZNF514, ZNF516, ZNF517,
ZNF518A, ZNF518B, ZNF521, ZNF524, ZNF525, ZNF526, ZNF527, ZNF528, ZNF529, ZNF540, ZNF544, ZNF546, ZNF547, ZNF548, ZNF551, ZNF552, ZNF554, ZNF555, ZNF556, ZNF557, ZNF558, ZNF559, ZNF561, ZNF562, ZNF563,
ZNF564, ZNF565, ZNF566, ZNF567, ZNF569, ZNF57, ZNF570, ZNF571, ZNF572, ZNF573, ZNF574, ZNF575, ZNF576, ZNF579, ZNF580, ZNF581, ZNF582, ZNF583, ZNF585A, ZNF585B, ZNF587, ZNF587B, ZNF589, ZNF592, ZNF593,
ZNF594, ZNF595, ZNF596, ZNF598, ZNF606, ZNF607, ZNF608, ZNF609, ZNF611, ZNF614, ZNF615, ZNF619, ZNF620, ZNF621, ZNF622, ZNF623, ZNF624, ZNF627, ZNF628, ZNF629, ZNF638, ZNF639, ZNF641, ZNF644, ZNF646,
ZNF649, ZNF652, ZNF653, ZNF654, ZNF655, ZNF658, ZNF660, ZNF664, ZNF667, ZNF668, ZNF670, ZNF670-ZNF695, ZNF672, ZNF674, ZNF677, ZNF680, ZNF687, ZNF688, ZNF689, ZNF691, ZNF692, ZNF696, ZNF697, ZNF699, ZNF7,
ZNF70, ZNF701, ZNF703, ZNF704, ZNF706, ZNF707, ZNF709, ZNF710, ZNF713, ZNF714, ZNF717, ZNF721, ZNF736, ZNF74, ZNF740, ZNF746, ZNF747, ZNF75A, ZNF75D, ZNF76, ZNF761, ZNF764, ZNF765, ZNF766, ZNF768,
ZNF77, ZNF770, ZNF771, ZNF775, ZNF776, ZNF778, ZNF781, ZNF782, ZNF783, ZNF784, ZNF785, ZNF786, ZNF787, ZNF788P, ZNF789, ZNF79, ZNF790, ZNF791, ZNF792, ZNF799, ZNF8, ZNF800, ZNF805, ZNF808, ZNF81,
ZNF813, ZNF816, ZNF821, ZNF827, ZNF83, ZNF830, ZNF837, ZNF839, ZNF84, ZNF841, ZNF843, ZNF844, ZNF845, ZNF846, ZNF852, ZNF853, ZNF862, ZNF865, ZNF879, ZNF891, ZNF92, ZNFX1, ZNG1C, ZNG1E, ZNHIT1,
ZNHIT2, ZNHIT3, ZNHIT6, ZNRD2, ZNRF1, ZNRF2, ZNRF3, ZP3, ZPR1, ZRANB2, ZRSR2, ZSCAN12, ZSCAN18, ZSCAN20, ZSCAN21, ZSCAN22, ZSCAN23, ZSCAN26, ZSCAN29, ZSCAN30, ZSCAN31, ZSCAN32, ZSCAN5A, ZSCAN9, ZSWIM4,
ZSWIM5, ZSWIM6, ZSWIM7, ZSWIM8, ZSWIM9, ZW10, ZWILCH, ZWINT, ZXDC, ZYG11A, ZYG11B, ZYX, ZZEF1, ZZZ3
